MIBEFRADIL
Homo sapiens, DGIdb

Targets (17):
- ANO1 (anoctamin 1): blocker; GuideToPharmacology
- ATAD5 (ATPase family AAA domain containing 5): DTC
- ATXN2 (ataxin 2): DTC
- CACNA1C (calcium voltage-gated channel subunit alpha1 C): blocker; GuideToPharmacology
- CACNA1G (calcium voltage-gated channel subunit alpha1 G): blocker; GuideToPharmacology
- CACNA1H (calcium voltage-gated channel subunit alpha1 H): blocker; GuideToPharmacology, TTD
- CACNA1I (calcium voltage-gated channel subunit alpha1 I): blocker; GuideToPharmacology
- CATSPER1 (cation channel sperm associated 1): blocker; GuideToPharmacology
- CATSPER2 (cation channel sperm associated 2): blocker; GuideToPharmacology
- CATSPER3 (cation channel sperm associated 3): blocker; GuideToPharmacology
- CATSPER4 (cation channel sperm associated 4): blocker; GuideToPharmacology
- CYP2D6 (cytochrome P450 family 2 subfamily D member 6 (gene/pseudogene)): DTC
- CYP3A4 (cytochrome P450 family 3 subfamily A member 4): DTC
- KCNH2 (potassium voltage-gated channel subfamily H member 2): PharmGKB
- MAPK1 (mitogen-activated protein kinase 1): DTC
- MTOR (mechanistic target of rapamycin kinase): DTC
- THPO (thrombopoietin): DTC
